epoxide hydrolase activity
Gallus gallus, Gene Ontology annotations

Catalysis of the reaction: an epoxide + H2O = an ethanediol.

Identifier: GO:0004301
Parent terms: is a ether hydrolase activity
Child terms with annotated genes: cis-stilbene-oxide hydrolase activity (2)
Aspect: molecular function
Evidence codes: IBA biological aspect of ancestor; IEA electronic annotation

Genes annotated directly (5):
- EPHX1L (epoxide hydrolase 1 like): enables, IBA
- EPHX2 (epoxide hydrolase 2): enables, IEA
- EPHX3 (epoxide hydrolase 3): enables, IEA
- LOC107049411 (epoxide hydrolase 3-like): enables, IEA
- LTA4H (leukotriene A4 hydrolase): enables, IBA; IEA

Further genes annotated to more specific terms (1):
- EPHX1 (epoxide hydrolase 1)
